Organism: Homo sapiens
Source: Rat Genome Database disease ontology annotations
Evidence codes: EXP inferred from experiment; IAGP association of genotype and phenotype

Genes annotated directly (1):
- CLCN5 (Cl-/H+ antiporter 5): EXP from CTD; IAGP from ClinVar; IAGP from OMIM; 5 more

Disease: Dent disease 1
A Dent disease that is characterized by manifestations of complex proximal tubule dysfunction with low-molecular-weight proteinuria, hypercalciuria, nephrolithiasis, nephrocalcinosis, and progressive renal failure and that has material basis in mutation in the CLCN5 gene on chromosome Xp11. Extra-renal involvement is absent.
Identifier: DOID:0081453
Synonyms: DENT1; DENT DISEASE TYPE 1; Hypercalciuric Urolithiasis, X-Linked; Nephrolithiasis 2; Nephrolithiasis, hypercalciuria, x-linked; Nephrolithiasis, Hypercalciuric, X-Linked
Parent terms: is a Dent disease
